Van den Ende-Gupta syndrome
Homo sapiens, Rat Genome Database disease ontology annotations

A syndrome characterized by severe contractual arachnodactyly, distinctive facial features, blepharophimosis, and absence of neurological involvement that has material basis in homozygous or compound heterozygous mutation in the SCARF2 gene on chromosome 22q11.21.

Identifier: DOID:0111699
Synonyms: blepharophimosis, arachnodactyly, and congenital contractures; Marden Walker Like Syndrome; Marden-Walker-like syndrome without psychmotor retardation; Marden Walker like syndrome without psychomotor retardation; SCARF2-RELATED CONDITION; VDEGS
Parent terms: is a autosomal recessive disease; is a blepharophimosis; is a syndrome; is a Arachnodactyly; is a Contracture; is a Multiple Abnormalities
Evidence codes: EXP inferred from experiment; IAGP association of genotype and phenotype

Genes annotated directly (1):
- SCARF2 (scavenger receptor class F member 2): EXP from CTD; IAGP from ClinVar; IAGP from OMIM; 1 more
